Gene list: DAY 0 AND DAY 3 RUS DOWNREGULATED GENES
Species: Homo sapiens
Database: Enrichr library Enrichr Users Contributed Lists 2020
Set type: gene lists contributed by users
Resource: https://maayanlab.cloud/Enrichr

Genes (399):
ITGA3, SH3TC1, COL6A1, AKR7A3, SEMA7A, SH3BGRL3, TNK2, GNG11, EIF4A1, ANKDD1A, PPAN-P2RY11, TM4SF1, CRIM1, TNFRSF4, RASSF7, SSH1, ST6GAL2, SLC43A3, ALPP, RGMA, ASCL2, AKR1C4, TAGLN, ARRDC5, IFIT3,
S100A9, AGAP3, SLC48A1, SLC35D2, IFI44, EXOSC4, MAF, ANO9, ABCB6, BMP6, HCRTR1, IGHV3-30-5, CATSPERG, SLC29A2, CYB561, NOL6, OSBPL10, TNFRSF12A, CYP1A1, FAM43A, HLF, APOE, MX2, PRSS23, RLBP1,
OAS1, CMPK2, MIR155HG, ZNF521, IL9R, SPSB1, TIFAB, PPP2R5B, SLC12A9, ME3, TLR8, NPTX1, CCM2, RNF223, EPSTI1, SPTBN1, LTC4S, MAN2C1, MYBBP1A, IGHV3-64D, AKR1C3, FADS3, ARL6IP4, GNA12, SNAI3,
JMJD6, ORAI2, SRSF8, EMCN, CLDN7, ECE2, SAMD9L, IRF9, BOP1, SLC24A3, LDLR, TBKBP1, SEZ6, PRR5, EMP3, MAFB, DMTN, KIFC3, LIMS1, CYTH4, PTGES2, RAPGEF3, SECTM1, MIR17HG, TXK,
TPM2, DCAF4, CNTNAP1, PRDM16, ANPEP, IPO4, RXFP4, HELZ2, AKR7L, RASL11B, CD9, USP18, FAM219B, RASD1, GNMT, LINGO3, TMPRSS9, TRIM16, NKX2-3, MYH3, ZNF276, CARD9, HTRA3, PSEN2, S100A16,
LRRC56, ITGB5, FHL3, ARL10, ACE, STAT1, HOPX, PARP9, SEMA6B, IGHV3-23, THBD, MYCN, PPP1R9B, ARRDC2, RRP9, NRBP2, PMEPA1, MIR126, ZNF853, RAB13, KCNK7, FMNL1, TMEM121, ALPI, RAB33A,
DNAH1, RGS1, F2RL2, ZNF366, TTC22, IRF7, PLEC, DACT1, ZBTB42, ZNF239, CXCL11, CCDC88B, EFCC1, IFI44L, PLIN4, OAS2, DCAF4L1, TIGD5, LAPTM5, FBXL16, EPGN, SKOR1, TMEM200A, SFXN3, CSRNP1,
TRMT61A, NOP16, GGT7, IGHV3-43, PUS1, IGSF6, IGHM, DPH2, AMN, CYP1B1, RPL36A, NPR3, PGLYRP2, SLC7A11, THBS1, MEI4, MEG3, ELN, PAOX, MMP2, COL6A4P2, IGHV3-30, AMIGO1, BAALC, MX1,
COL6A4P1, SPHK1, AK1, OVGP1, ADAP1, PRDM8, TMEM150A, RGS19, AHRR, IGHV3-9, LIMD2, PEAR1, UBALD1, COL6A2, IGHV3-21, TUBA8, EME2, EFNA1, HOXA-AS3, SKIL, IGHV3-64, CAMKK1, EDN1, HPDL, MAGIX,
KIFC2, SMAD3, RAPGEF1, ISG15, HYAL2, AKR7A2, VWF, IFIT1, TSPAN6, UMODL1, SRC, EGLN3, EEPD1, IGHV3-33, FZD8, RNU11, CHPF2, EPHA4, TRIM16L, IGHV3OR16-10, LCN10, COL24A1, HOXA9, BTBD19, GTF2IRD2,
HMOX1, SETBP1, SLC6A6, MVP, C3, ANGPT1, SRPX2, IFI35, TFAP4, TRABD, AVPR1B, ASPDH, TUBB1, PLEKHO1, EPB42, PARP10, TIPARP, LYSMD2, WDR38, IGHV3-53, IGHV3-74, MUC5B, SERPINF1, IFIH1, SLC26A1,
NAALADL2, OGFR, ETS2, MIR22HG, AXL, BNC2, SERPINF2, NOXA1, DCAF4L2, SEMA3C, CCR7, IGHV3-30-3, PSD, KCTD11, ENDOD1, AKR1C2, NKPD1, OSGIN1, WDR81, ADM, DHX58, RASSF9, UFSP1, STAB1, CEP170B,
B9D2, CUEDC1, TPSB2, ZBTB46, TRBC2, MTURN, OPLAH, ITGB8, CIMAP1B, GPR183, CD82, TYMP, MIR320A, SHROOM2, IGHV3OR16-8, ACP5, PPAN, IGHV3-66, CHRM3, IGHV3-13, TRIM8, TMEM204, ABCA13, LMO2, PANX2,
NME3, TGFBI, RASGRP3, SMAD7, XAF1, IDUA, TRAF1, ALPG, INO80B, EBF4, SNX32, IGLON5, FAM186B, ISG20, RALGDS, TRIB2, MPZL2, PIP5KL1, FHOD1, PRSS12, AMPD2, POLR3H, BTBD18, PARP12, RNASEK,
TFPI, SH3D19, SYTL4, OAS3, FLNA, FOSL1, ARID5B, ULK3, USP41P, MAP3K14, CRHBP, CTU2, GTF2IRD2B, SNRNP70, IFITM10, RSAD2, OASL, BMF, AKR1C1, ADAM8, ID2, CABP7, PLXNB1, PLA2G4C, TRB,
IFIT1B, MIR24-2, SOX4, RAB26, IGHV3-20, S100A8, TRBC1, ST8SIA6, NOG, SLC6A8, NRIP1, PDXP, TPSAB1, TRIM50, KLF13, TNK1, AMZ1, GCLM, USP20, TMEM120B, RIN1, RASAL3, F2RL3, HERC6
